# Mesenchymal stem cell, Undefined

Organism: Homo sapiens
Source: CellMarker 2.0
Tissue: Undefined
Condition: normal

Marker genes (86):
- 3G5: review (PMID 18729797)
- ADGRE5 (adhesion G protein-coupled receptor E5): reported as CD97; review (PMID 24158496)
- ALCAM (activated leukocyte cell adhesion molecule): reported as CD166; company (PMID ); experiment (PMID 23054438, 32483223); review (PMID 18729797, 24158496)
- alpha-SMA: review (PMID 24158496)
- ALPL (alkaline phosphatase, biomineralization associated): reported as TNAP; company (PMID ); experiment (PMID 32483223)
- ANPEP (alanyl aminopeptidase, membrane): reported as CD13; company (PMID ); review (PMID 24158496)
- B4GALNT1 (beta-1,4-N-acetyl-galactosaminyltransferase 1): experiment (PMID 32483223)
- BMPR1A (bone morphogenetic protein receptor type 1A): reported as ALK3; company (PMID )
- BMPR1B (bone morphogenetic protein receptor type 1B): reported as ALK6; company (PMID )
- BMPR2 (bone morphogenetic protein receptor type 2): reported as BMPR-II; company (PMID )
- CASP3 (caspase 3): reported as SCA-1; company (PMID )
- CD200 (CD200 molecule): review (PMID 18729797)
- CD235: review (PMID 18729797)
- CD276 (CD276 molecule): review (PMID 24158496)
- CD3: review (PMID 24158496)
- CD34 (CD34 molecule): experiment (PMID 23054438); review (PMID 24158496)
- CD44 (CD44 molecule (IN blood group)): company (PMID ); experiment (PMID 23054438, 32483223, 34400611); review (PMID 24158496)
- CD45RO: company (PMID )
- CD55 (CD55 molecule (Cromer blood group)): review (PMID 24158496)
- CD58 (CD58 molecule): review (PMID 24158496)
- CD59 (CD59 molecule (CD59 blood group)): review (PMID 24158496)
- CD63 (CD63 molecule): review (PMID 18729797, 24158496)
- CD9 (CD9 molecule): review (PMID 24158496)
- CD99 (CD99 molecule (Xg blood group)): review (PMID 24158496)
- CDH1 (cadherin 1): reported as CD324; review (PMID 24158496)
- CSPG4 (chondroitin sulfate proteoglycan 4): reported as NG2; review (PMID 24158496)
- D105: experiment (PMID 28096632)
- D7-FIB: review (PMID 18729797)
- DAZL (deleted in azoospermia like): experiment (PMID 26019794)
- DDX4 (DEAD-box helicase 4): experiment (PMID 26019794)
- ENG (endoglin): experiment (PMID 32483223, 34400611)
- ERBB2 (erb-b2 receptor tyrosine kinase 2): reported as CD340; review (PMID 24158496)
- Fibronectin: company (PMID )
- FN1 (fibronectin 1): experiment (PMID 32483223)
- FZD9 (frizzled class receptor 9): reported as CD349; company (PMID ); experiment (PMID 32483223); review (PMID 24158496)
- GYPA (glycophorin A (MNS blood group)): reported as CD235a; review (PMID 18729797)
- HLA Class I: company (PMID )
- ICAM1 (intercellular adhesion molecule 1): reported as CD54; company (PMID ); review (PMID 24158496)
- IL4R (interleukin 4 receptor): reported as CD124; review (PMID 24158496)
- IL6ST (interleukin 6 cytokine family signal transducer): reported as CD130; review (PMID 18729797)
- ISLR (immunoglobulin superfamily containing leucine rich repeat): review (PMID 31221024)
- ITA6: experiment (PMID 26019794)
- ITB1: experiment (PMID 26019794)
- ITGA1 (integrin subunit alpha 1): reported as CD49a; company (PMID ); experiment (PMID 32483223); review (PMID 18729797, 24158496)
- ITGA2 (integrin subunit alpha 2): review (PMID 18729797, 24158496)
- ITGA3 (integrin subunit alpha 3): review (PMID 24158496)
- ITGA5 (integrin subunit alpha 5): reported as CD49e; company (PMID ); review (PMID 24158496)
- ITGA6 (integrin subunit alpha 6): reported as CD49f; review (PMID 24158496)
- ITGAM (integrin subunit alpha M): review (PMID 18729797)
- ITGAV (integrin subunit alpha V): reported as CD51; company (PMID ); review (PMID 24158496)
- ITGAVB5: review (PMID 18729797)
- ITGB1 (integrin subunit beta 1): reported as CD29; company (PMID ); experiment (PMID 28096632, 32483223); review (PMID 24158496)
- ITGB2 (integrin subunit beta 2): reported as CD18; review (PMID 24158496)
- ITGB3 (integrin subunit beta 3): reported as CD61; review (PMID 24158496)
- ITGB4 (integrin subunit beta 4): reported as CD104; review (PMID 24158496)
- KIT (KIT proto-oncogene, receptor tyrosine kinase): reported as CD117; company (PMID ); experiment (PMID 32483223)
- MCAM (melanoma cell adhesion molecule): reported as CD146; experiment (PMID 32483223); review (PMID 18729797, 24158496)
- MME (membrane metalloendopeptidase): reported as CD10; review (PMID 24158496)
- N-Cadherin: company (PMID )
- N-cadherin: experiment (PMID 23899519)
- NCAM1 (neural cell adhesion molecule 1): reported as CD56; company (PMID ); review (PMID 24158496)
- NGFR (nerve growth factor receptor): reported as CD271, TNFRSF16; company (PMID ); experiment (PMID 32483223, 34400611); review (PMID 18729797, 24158496)
- NRP1 (neuropilin 1): reported as CD304; review (PMID 24158496)
- NT5E (5'-nucleotidase ecto): reported as CD73; company (PMID ); experiment (PMID 19438770, 23054438, 28096632, 32483223); review (PMID 18729797, 24158496)
- NT5E (CD73): experiment (PMID 34400611)
- Nucleostemin: company (PMID )
- PDGFB (platelet derived growth factor subunit B): experiment (PMID 32483223)
- PDGFR-alpha: company (PMID )
- PDGFRB (platelet derived growth factor receptor beta): review (PMID 24158496)
- PIWIL2 (piwi like RNA-mediated gene silencing 2): experiment (PMID 26019794)
- POU5F1 (POU class 5 homeobox 1): experiment (PMID 26019794)
- PROM1 (prominin 1): reported as CD133; review (PMID 18729797)
- PTPRC (protein tyrosine phosphatase receptor type C): company (PMID )
- SLC3A2 (solute carrier family 3 member 2): reported as CD98; review (PMID 24158496)
- SSEA-4: company (PMID )
- STRA8 (stimulated by retinoic acid 8): experiment (PMID 26019794)
- STRO-1: company (PMID ); review (PMID 18729797, 24158496, 24386551)
- SUSD2 (sushi domain containing 2): company (PMID ); experiment (PMID 32483223)
- TFRC (transferrin receptor): reported as CD71; review (PMID 24158496)
- THY1 (Thy-1 cell surface antigen): reported as CD90; company (PMID ); experiment (PMID 19438770, 23054438, 28096632, 32483223); review (PMID 18729797, 24158496)
- THY1 (CD90): experiment (PMID 34400611)
- TNFRSF1A (TNF receptor superfamily member 1A): reported as CD120a; review (PMID 24158496)
- VCAM1 (vascular cell adhesion molecule 1): reported as CD106; company (PMID ); experiment (PMID 32483223); review (PMID 18729797, 24158496)
- Vimentin: company (PMID )
- ZBTB16 (zinc finger and BTB domain containing 16): reported as PLZF; experiment (PMID 26019794)
- ZEB1 (zinc finger E-box binding homeobox 1): experiment (PMID 32483223)

Cell Ontology: CL:0000134
Papers: Human bone marrow native mesenchymal stem cells. Regenerative medicine 2008 (PMID 18729797) | Morphological and immunocytochemical characteristics indicate the yield of early progenitors and represent a quality control for human mesenchymal stem cell culturing. Journal of anatomy 2009 (PMID 19438770) | Exploring the enkephalinergic differentiation potential in adult stem cells for cell therapy and drug screening implications. In vitro cellular & developmental biology. Animal 2012 (PMID 23054438) | N-Cadherin is a prospective cell surface marker of human mesenchymal stem cells that have high ability for cardiomyocyte differentiation. Biochemical and biophysical research communications 2013 (PMID 23899519) | Natural history of mesenchymal stem cells, from vessel walls to culture vessels. Cellular and molecular life sciences : CMLS 2013 (PMID 24158496) | Specific protein markers for stem cell cross-talk with neighboring cells in the environment. International journal of stem cells 2014 (PMID 24386551) | Male germ-like cell differentiation potential of human umbilical cord Wharton's jelly-derived mesenchymal stem cells in co-culture with human placenta cells in presence of BMP4 and retinoic acid. Iranian journal of basic medical sciences 2015 (PMID 26019794) | Compatibility of Porous Chitosan Scaffold with the Attachment and Proliferation of human Adipose-Derived Stem Cells In Vitro. Journal of stem cells & regenerative medicine 2017 (PMID 28096632)
